GO term: synaptic signaling
Species: Macaca mulatta
Database: Gene Ontology annotations
Description: Cell-cell signaling to, from or within a synapse.
Identifier: GO:0099536
Parent terms: is a cell-cell signaling
Child terms with annotated genes: postsynaptic signal transduction (42); synaptic signaling by nitric oxide (2); trans-synaptic signaling (240); synaptic signaling via neuropeptide (5); signal release from synapse (54)
Aspect: biological process
Evidence codes: IBA biological aspect of ancestor; IEA electronic annotation

Genes annotated directly (1):
- RAB3GAP2 (RAB3 GTPase activating non-catalytic protein subunit 2): involved in, IBA

Genes annotated directly: involved in, IEA (4):
- CHRM5 (cholinergic receptor muscarinic 5)
- GRM1 (glutamate metabotropic receptor 1)
- CALB2 (calbindin 2)
- AGRN (agrin)

Further genes annotated to more specific terms (259):
SYT6, CHRNA6, CHRNA7, SV2A, EXOC4, PPFIA3, CADPS2, GRID2, CRHBP, LY6H, CHRND, SYT5, PLAT, GRIN2B, GRIN2C, DRD1, CNR1, GRIN1, GABRA6, A0A5F7ZVD9, SNAPIN, HTR7, PTPRD, CPLX1, GRIN2D,
GLRB, PDZD11, C1QL1, APBA2, GRID1, CACNB2, LOC719678, PSCA, CACNA1E, P2RX4, SNCA, NLGN3, GABRR1, CHRNA3, NPAS4, GABRB2, GABRR3, GABRB1, PRKCB, PTPRS, GRIK1, KPNA1, SYT8, C1QL3, SLURP2,
NPY5R, SYT13, SHISA6, RIMS1, GABRQ, CPLX4, GRIN3B, INPP1, IGSF11, STAC3, SYT9, SPG11, F2R, C1QL4, TH, P2RX7, SV2C, PRRT2, GRIK2, APBA3, DLG2, CHRNA9, GABRA5, LIN7B, FGF22,
GRIA3, SNAP25, CHRNA10, SLC5A7, DAG1, P2RX5, SYN2, CADM1, HTR5A, RAPSN, CACNA1B, DLG1, HTR6, STX11, CEP89, CBLN1, GRIA4, FABP5, SV2B, NR3C1, DRD5, IGSF21, GNA11, OPRL1, GABRA1,
SYN1, INSYN2A, DOC2G, C1QL2, HTR2B, NOS1, DRD2, RELA, SLC17A6, GABRR2, PRKCG, CHRNA5, NPR2, LOC100427419, GABRA4, NTRK2, CHRNA4, GABRE, GABRP, GABRD, CACNB4, HTR1B, CBLN3, GLRA3, GRIK4,
HRH3, UNC13A, GABRG2, NAPA, SLC17A7, CHRM1, GRIN2A, DAGLA, CHRNB2, UNC13C, STX1A, LRRK2, EFNB3, P2RX6, LYPD1, CHRNE, CHRM3, FCHSD1, STXBP3, HTR1E, STX19, GUCY1A1, SNAP29, RGS10, PRR7,
FCHSD2, INSYN1, SYN3, ITPR1, TENM2, P2RX3, STXBP2, RIC3, CBLN2, EFR3A, CHRM2, BEST1, DRD4, VPS54, CNIH3, GABRG3, ARRB2, GLRA2, SLC18A3, MPP2, CRH, DOC2A, HRH4, SLC6A5, CHRNA2,
VGF, HTR2A, SYT4, VAMP2, RIMS2, STXBP1, CADPS, GABRB3, P2RX1, HAPLN4, DLG4, STX1B, C1QTNF3, P2RX2, SYT11, SNAP47, HRH1, GABRA3, NAPB, GRIK3, DRD3, SYT7, APBA1, CHRNA1, A0A5F7ZDP3,
GLRA1, GRM7, RAB3A, DLG3, CHRNG, DOC2B, IL1RAP, SYT10, LY6G6F, UNC13B, GLRA4, SYT2, HRH2, GABRG1, SNAP23, BDNF, CHRNB4, HTR1D, SLC6A2, CHRNB3, RPH3AL, PNOC, CHRNB1, SLC17A8, SHC3,
STX2, HTR1A, RPH3A, BEGAIN, CHAT, EEA1, OTOF, HTR4, ELFN1, LIN7A, NOTCH1, OPRM1, SNCB, CHRM4, CACNA1A, SNCG, CPLX3, LYNX1, CNIH2, HTR1F, CBLN4, HTR2C, ELFN2, CNR2, GRIN3A,
PMCH, GABRA2, GRIK5, GRIA2, IL1RAPL1, PLCB1, SYT3, SYT1, RIMS3
